Organism: Homo sapiens
Source: Enrichr library Rummagene signatures
Set type: gene sets mined from supplementary tables of open-access papers
Resource: https://rummagene.com/

Labelled up (169):
CX3CR1 SRPX2 H4C15 GTF2I AHNAK MMGT1 H4C11 TMEM134 H4C16 CAPN5 SNURF RGS5 MTSS1 THBS4 VPS37D FLNC PTPRZ1 SAV1 CADM1 PDE5A MBOAT2 DAAM1 SLC4A3 STARD13 FSTL1
SNX21 CNIH3 PALM2AKAP2 GSTA1 H4C2 H2AC4 DNAAF9 ACTG2 RFLNB MPRIP TUBG2 MAGI3 PRICKLE1 TLN2 SMTN DDR2 LGR6 ACTA2 FERMT2 AOPEP GSTA3 NME7 RABGAP1 H4C8 ZCCHC24
ELAPOR2 RGS4 FLNA MIMS2 SNRPN FBXW2 SPOCK1 EXTL2 PPP1R1B ACVR1 RTN4 PARVA MDFI H4C13 KCTD1 BOC CAV1 FAP NCOA1 COPZ2 GSTA5 EPHA3 ZFYVE1 DIPK1B CACHD1
KATNAL1 CCDC15 MYL9 CALD1 TTC3 TAGLN LAMA2 MAPK7 H4C9 NPR3 TMEM61 EDNRA DDAH1 LIN28A IRAG1 RUNX1 H2AC8 MYLK COPS8 TTC28 LGALSL FHL1 ITGB5 SPRED2 ENDOD1
SNAI2 ERBB4 ENPP1 CAPN2 H4C3 SEMA5A PICALM NAV3 CARD19 H4C1 EFNA3 H4C14 ADAMTS12 H4C5 PTPN21 PCDH18 OBSL1 KCNMB1 MYH10 GSTA2 HSPG2 AGPAT2 GPC1 KIDINS220 MSRB3
TGFB1I1 MXRA8 H4C6 ACSL3 CNPY4 MYH9 H4C12 H4C4 NDUFV1 UACA RCAN1 AQP1 FKBP9 KLHDC10 KANK2 CD81 SLIT3 ANO1 CEP41 ACTN1 AOC3 DLC1 NOSTRIN TIMP3 TPM2
PERP DACT3 VSNL1 NPR2 TMEM192 RIT1 EDN2 CNN2 SPEG CTNND2 SH3PXD2A SORT1 MXRA7 BGN LIMS2 PLSCR3 PDGFD CAVIN1 ATL1

Gene set: PMC5358385-pnas.1701512114.sd07.xlsx-J-Two Basal BC Subclasses Up- Reg Sabatier Et Al 2011
Study: PMC5358385
